# Desbuquois dysplasia

Organism: Rattus norvegicus
Source: Alliance of Genome Resources disease annotations
Evidence codes: IEA electronic annotation

An osteochondrodysplasia characterized by short stature, joint laxity, scoliosis, and advanced carpal ossification with a delta phalanx.

Associated genes (2):
- Xylt1 (xylosyltransferase 1): implicated via orthology, IEA based on XYLT1 (Hsa)
- Cant1 (calcium activated nucleotidase 1): implicated via orthology, IEA based on CANT1 (Hsa), Cant1 (Mmu)

Identifier: DOID:0060462
Synonyms: Desbuquois Syndrome; micromelic dwarfism with vertebral and metaphyseal abnormalities and advanced carpotarsal ossification
Parent terms: is a polydactyly; is a osteochondrodysplasia; is a Heterotopic Ossification; is a Joint Instability; is a Dwarfism; is a Craniofacial Abnormalities
